Organism: Mus musculus
Source: CellMarker 2.0
Tissue: Inferior colliculus
Condition: normal

Marker genes (1):
- Gpr17 (G protein-coupled receptor 17): experiment (PMID 32895383)

Cell type: Mature oligodendrocyte, Inferior colliculus
Papers: Transcriptomic analysis links diverse hypothalamic cell types to fibroblast growth factor 1-induced sustained diabetes remission. Nature communications 2020 (PMID 32895383)
